Disease: gastric tubular adenocarcinoma
Species: Homo sapiens
Database: Rat Genome Database disease ontology annotations
Identifier: DOID:6595
Synonyms: tubular adenocarcinoma of stomach
Parent terms: is a gastric adenocarcinoma; is a tubular adenocarcinoma
Evidence codes: IEP expression pattern

Genes annotated directly (2):
- GLI1 (GLI family zinc finger 1): IEP PMID:17259107
- SMO (smoothened, frizzled class receptor): IEP PMID:17259107
